GOBP_MITOTIC_DNA_REPLICATION_CHECKPOINT_SIGNALING
Homo sapiens, MSigDB 2026.2.Hs, GO biological process

mitotic DNA replication checkpoint signaling

Exact source: GO:0033314

Members (11):
- CDC7 (cell division cycle 7)
- CLSPN (claspin)
- DBF4 (DBF4-CDC7 kinase regulatory subunit)
- DONSON (DNA replication fork stabilization factor DONSON)
- HUS1 (HUS1 checkpoint clamp component)
- HUS1B (HUS1 checkpoint clamp component B)
- NAE1 (NEDD8 activating enzyme E1 subunit 1)
- RAD17 (RAD17 checkpoint clamp loader component)
- TICRR (TOPBP1 interacting checkpoint and replication regulator)
- TOPBP1 (DNA topoisomerase II binding protein 1)
- ZNF830 (zinc finger protein 830)
